Organism: Homo sapiens
Source: Enrichr
Each entry lists genes taking part in a curated pathway.

PDGF receptor signaling network Homo sapiens c5bcd922-6194-11e5-8ac5-06603eb7f303: PDGFRB, PDGFRA, PDGFD, PDGFC, PDGFB, PDGFA
Glypican 3 network Homo sapiens 07762c7e-6193-11e5-8ac5-06603eb7f303: FGF7, BMP4, MAPK9, SHH, MAPK8, FURIN, GPC3, PTCH1
Rapid glucocorticoid signaling Homo sapiens 01db03fd-6195-11e5-8ac5-06603eb7f303: MAPK11, GNG2, GNAL, MAPK9, MAPK8, GNB1, CRH, MAPK14
a4b7 Integrin signaling Homo sapiens 6e798e11-6186-11e5-8ac5-06603eb7f303: ITGB1, RHOA, PXN, ITGA4, MADCAM1, ITGB7, VCAM1, CD44
Class IB PI3K non-lipid kinase events Homo sapiens 263703f8-6191-11e5-8ac5-06603eb7f303: MAP2K1, PIK3R5, PDE3B, MAPK1, PIK3R6, PIK3CG
S1P5 pathway Homo sapiens 845321c3-6195-11e5-8ac5-06603eb7f303: RHOA, GNA12, GNAO1, GNAI1, S1PR5, GNAI2, GNAZ, GNAI3
EphrinB-EPHB pathway Homo sapiens: EFNB2, EFNB1, EPHB1, EPHB3, EPHB2, EPHB4
EphrinA-EPHA pathway Homo sapiens 1fd12dbd-6192-11e5-8ac5-06603eb7f303: EPHA6, EPHA5, EPHA8, EPHA7, EPHA2, EFNA5, EPHA4, EPHA3
PLK3 signaling events Homo sapiens eac8a4b8-6194-11e5-8ac5-06603eb7f303: PLK3, CCNE1, CHEK2, TP53, CDC25C
Alternative NF-kappaB pathway Homo sapiens 557add8c-6188-11e5-8ac5-06603eb7f303: CHUK, SSPOP, MAP3K14, NFKB1, RELB, NFKB2

Collection: NCI-Nature 2016
